# Eltrombopag

Organism: Homo sapiens
Source: DSigDB
Evidence: text mining of abstracts

Genes named with it (3):
- CSF3 (colony stimulating factor 3): PMID 20202683, 22269115, 20178141, 20175767, 24708229
- MPL (MPL proto-oncogene, thrombopoietin receptor): PMID 22538496, 20460556, 21671710, 20620437, 23452139, 22409309
- PRG4 (proteoglycan 4): PMID 22054810, 20202683, 22980701, 20536264, 20950606, 20531970
